trancriptomic
Homo sapiens, Enrichr library Enrichr Users Contributed Lists 2020

Set type: gene lists contributed by users
Resource: https://maayanlab.cloud/Enrichr

Genes (16):
- B2M (beta-2-microglobulin)
- B4GALT2 (beta-1,4-galactosyltransferase 2)
- CXCL10 (C-X-C motif chemokine ligand 10)
- HBA1 (hemoglobin subunit alpha 1)
- HBA2 (hemoglobin subunit alpha 2)
- HBB (hemoglobin subunit beta)
- HBD (hemoglobin subunit delta)
- KRT4 (keratin 4)
- MARCO (macrophage receptor with collagenous structure)
- MUC15 (mucin 15, cell surface associated)
- MYBPC1 (myosin binding protein C1)
- PKIB (cAMP-dependent protein kinase inhibitor beta)
- PPBP (pro-platelet basic protein)
- SH3YL1 (SH3 and SYLF domain containing 1)
- SLN (sarcolipin)
- TFF2 (trefoil factor 2)
